presynaptic active zone
Xenopus laevis, Gene Ontology annotations

A specialized region of the plasma membrane and cell cortex of a presynaptic neuron; encompasses a region of the plasma membrane where synaptic vesicles dock and fuse, and a specialized cortical cytoskeletal matrix.

Identifier: GO:0048786
Synonyms: pre-synaptic active zone; presynaptic specialization
Parent terms: is a cellular anatomical structure; part of presynapse
Aspect: cellular component
Evidence codes: IEA electronic annotation

Genes annotated directly (2):
- bsn.S (bassoon presynaptic cytomatrix protein S homeolog): located in, IEA
- dao.L (D-amino-acid oxidase L homeolog): located in, IEA
